Gene set: Liver cancer
Species: Homo sapiens
Database: Enrichr library Rare Diseases GeneRIF ARCHS4 Predictions
Set type: genes associated with a disease
Resource: https://www.ncbi.nlm.nih.gov/gene/about-generif

Genes (200):
ABCC1, ACIN1, ACTN1, ACTN4, ADAM15, ADIPOR2, AKT1, AKT1S1, ANAPC2, ANKRD52, AP3D1, APH1A, APLP2, ARFGAP1, ARHGEF11, ATP1A1, ATXN2L, ATXN7L3, B4GALT5, BAG6, BCAR1, BCL9L, BLTP2, BSG, CALR,
CANT1, CAPN1, CAPNS1, CARM1, CDC42BPB, CDC42EP1, CENPB, CEP170B, CERS2, CHMP4B, CHPF2, CLPTM1, CLUH, CNOT12, COPG1, CTNNA1, CTNND1, CYFIP1, DLST, DNM2, EIF3B, EIF4G1, EIF4H, EPS8L2, ERF,
ERGIC1, ESRRA, FAM120A, FLII, FLNB, FURIN, GAA, GALNT2, GANAB, GATAD2A, GCN1, GIPC1, GNB2, GPR107, GRINA, HDGF, HDLBP, HIRA, HNRNPL, HNRNPUL1, HYOU1, IL13RA1, INF2, INPPL1, INTS1,
IRAK1, ISY1-RAB43, ITPR3, KDM5C, KHNYN, KHSRP, KIAA2013, KLF16, LAMP1, LASP1, LGALS3BP, LMNA, LMNB2, LONP1, LRP10, LRP5, LRRC59, LSR, MAPKAPK2, MGAT1, MGAT4B, MINK1, MLEC, MOGS, MYH9,
MYO1C, MYOF, NACC1, NDST1, NECTIN2, NELFB, NFE2L1, NIBAN2, NOMO1, NOMO2, NOP9, NPLOC4, NUCB1, OGFR, P4HB, PACSIN2, PCK2, PCNX3, PCYT2, PDIA3, PDIA4, PES1, PHRF1, PIEZO1, PKM,
PLCB3, PLXNB2, PNPLA6, POR, PPIF, PPP6R1, PRKCSH, PRPF19, PRRC2A, PSMD3, PTBP1, PTPA, PVR, RAB1B, RAB35, RAB5C, RAD23B, RANGAP1, RNPEP, RPN1, RPS6KA4, RRBP1, RUSF1, SART1, SBNO2,
SCAF1, SDC4, SDF4, SEC16A, SEC61A1, SENP3, SEPTIN9, SERINC2, SHB, SHC1, SLC16A3, SLC27A4, SLC39A14, SLC39A7, SLC4A2, SMARCD2, SMG5, SNX33, SPR, SQSTM1, SRC, SRXN1, STEAP3, STRN4, SUPT6H,
SURF4, SZRD1, TAOK2, TBC1D9B, TFE3, TJP2, TM9SF4, TMBIM1, TMED9, TMEM214, TMEM63B, TPD52L2, TRAF7, TRIM25, TRIM28, TRIP10, U2AF2, UBE2Z, UPF1, VARS1, VAV2, VCP, WDR1, YKT6, ZDHHC5
